amyloid precursor protein catabolic process
Bos taurus, Gene Ontology annotations

The chemical reactions and pathways resulting in the breakdown of amyloid precursor protein (APP), the precursor of amyloid-beta, a glycoprotein associated with Alzheimer's disease.

Identifier: GO:0042987
Synonyms: amyloid precursor protein breakdown; amyloid precursor protein catabolism; amyloid precursor protein degradation; APP catabolic process; APP catabolism
Parent terms: is a amyloid precursor protein metabolic process
Child terms with annotated genes: amyloid-beta formation (7)
Aspect: biological process
Evidence codes: IDA direct assay; IEA electronic annotation

Genes annotated directly (1):
- ADAM10 (ADAM metallopeptidase domain 10): involved in, IDA PMID:10097139; IEA

Genes annotated directly: involved in, IEA (7):
ABCG1, ADAM17, ADAM19, APH1A, APH1B, PSEN1, PSEN2

Further genes annotated to more specific terms (3):
PSENEN, APOA1, ABCA7
